Gene set: extracellular matrix organization
Species: Homo sapiens
Database: Harmonizome dataset GO Biological Process Annotations 2025
Description: A process that is carried out at the cellular level which results in the assembly, arrangement of constituent parts, or disassembly of an extracellular matrix. (Gene Ontology, GO_0030198)
Link: http://amigo.geneontology.org/amigo/term/GO:0030198
Set type: biological process
Association: gene-biological process associations from curated gene annotations
Measurement: association by literature curation

Genes (183):
ADAMTS17, MATN3, COL4A3, TOX4, FLOT1, NCAPG, MMP15, SPINT1, COL8A1, COL28A1, PLG, SH3PXD2B, ATP7A, COL18A1, RECK, GSN, ADAMTS5, COL1A2, TGFBI, TMPRSS6, MMP13, TPSAB1, MATN1, HMCN1, ADAMTS13,
MMP3, GAS6, MMP27, MMP10, TLL1, COL9A3, COL9A2, MATN2, PRSS58, GFOD2, NOXO1, PXDN, TGFB1, NID2, CTSK, ADAM15, ADAMTS4, COL4A6, ADAM10, ADAMTS15, COLGALT1, SERPINH1, COL24A1, CYP1B1, QSOX1,
COL4A5, SERPINF2, ENG, COL27A1, CREB3L1, MANSC4, NID1, HAS3, CCDC80, COL13A1, MMP16, LRP12, MMP26, NDNF, POSTN, MMP1, SPINK5, LOXL2, OTOL1, TGFBR1, ADAMTS3, FURIN, COL16A1, DPT, COL23A1,
ADAMTS18, COL7A1, MMP9, ADAMTS14, ADAMTS19, COL17A1, ADAMTS8, MMP19, MMP24, OPTC, ADAMTS16, APP, ADAMTS9, COL6A5, DDR2, KLK5, CMA1, KLK4, WASHC1, CTSV, COL1A1, ADAMTS20, COL10A1, MMP11, COL6A6,
KLK6, SLC39A8, MMP14, MMP25, GREM1, COL19A1, P4HA1, NPNT, LOXL3, MIA, ITGA2, COL12A1, CTSG, COL15A1, HPSE2, LUM, COL9A1, COLGALT2, TGFB2, DDX18, ADAMTS1, COL8A2, COL4A2, SMOC1, SPOCK2,
ABI3BP, FLRT2, COL14A1, ERLN, HAS2, CRTAP, COL22A1, COL5A2, ADAMTS10, COL5A1, ADAMTS6, MATN4, EXOC8, COL4A1, ADAM8, PRSS2, CTSS, MMP28, MMP23B, MMP12, IBSP, ECM2, VIT, LOXL4, NF1,
MMP8, TLL2, LOX, MMP2, MMP17, ELANE, COL11A1, SMOC2, BMP1, C6orf15, PLOD2, PLOD1, GPM6B, COL5A3, MMP21, ADAMTS2, P3H4, P4HA3, DMTF1, LAMC1, SCX, ADAMTS12, LOXL1, COLQ, ADAMTS7,
APLP1, KIF9, COL2A1, PLOD3, COL11A2, MMP7, COL3A1, ITGB1
